regulation of cytokine-mediated signaling pathway
Bos taurus, Gene Ontology annotations

Any process that modulates the frequency, rate or extent of the cytokine mediated signaling pathway.

Identifier: GO:0001959
Synonyms: regulation of cytokine and chemokine mediated signaling pathway; regulation of cytokine mediated signaling pathway; regulation of cytokine mediated signalling pathway
Parent terms: is a regulation of signal transduction; is a regulation of response to cytokine stimulus
Regulates: regulates cytokine-mediated signaling pathway
Child terms with annotated genes: negative regulation of cytokine-mediated signaling pathway (38); positive regulation of cytokine-mediated signaling pathway (29); regulation of tumor necrosis factor-mediated signaling pathway (25); regulation of type II interferon-mediated signaling pathway (7); regulation of type I interferon-mediated signaling pathway (24); regulation of chemokine-mediated signaling pathway (4); regulation of interleukin-6-mediated signaling pathway (2); regulation of Kit signaling pathway (1); regulation of interleukin-2-mediated signaling pathway (1); regulation of interleukin-4-mediated signaling pathway (4); regulation of interleukin-17-mediated signaling pathway (1); regulation of macrophage migration inhibitory factor signaling pathway (2); regulation of interleukin-18-mediated signaling pathway (3); regulation of interleukin-1-mediated signaling pathway (4)
Aspect: biological process
Evidence codes: IEA electronic annotation

Genes annotated directly (1):
- IRAK1 (interleukin 1 receptor associated kinase 1): involved in, IEA

Further genes annotated to more specific terms (72):
- TMC8 (transmembrane channel like 8)
- IRAK3 (interleukin 1 receptor associated kinase 3)
- CNOT7 (CCR4-NOT transcription complex subunit 7)
- METTL3 (methyltransferase 3, N6-adenosine-methyltransferase complex catalytic subunit)
- FADD (Fas associated via death domain)
- ADAM17 (ADAM metallopeptidase domain 17)
- MMP12 (matrix metallopeptidase 12)
- TRIM41 (tripartite motif containing 41)
- TBK1 (TANK binding kinase 1)
- ADAM10 (ADAM metallopeptidase domain 10)
- USP25 (ubiquitin specific peptidase 25)
- RNF220 (ring finger protein 220)
- LAPTM5 (lysosomal protein transmembrane 5)
- ISG15 (ISG15 ubiquitin like modifier)
- OTUD4 (OTU deubiquitinase 4)
- DCST1 (DC-STAMP domain containing 1)
- STAT2 (signal transducer and activator of transcription 2)
- TRIM56 (tripartite motif containing 56)
- PARP9 (poly(ADP-ribose) polymerase family member 9)
- IKBKE (inhibitor of nuclear factor kappa B kinase subunit epsilon)
- TICAM2 (TIR domain containing adaptor molecule 2)
- CDC37 (cell division cycle 37, HSP90 cochaperone)
- PARP14 (poly(ADP-ribose) polymerase family member 14)
- F6R8Z4
- CXCR4 (C-X-C motif chemokine receptor 4)
- SIGIRR (single Ig and TIR domain containing)
- SH2B3 (SH2B adaptor protein 3)
- CASP4 (caspase 4, apoptosis-related cysteine peptidase)
- OTULIN (OTU deubiquitinase with linear linkage specificity)
- SAMHD1 (SAM and HD domain containing deoxynucleoside triphosphate triphosphohydrolase 1)
- PTPRC (protein tyrosine phosphatase receptor type C)
- SYK (spleen associated tyrosine kinase)
- TRIM6 (tripartite motif containing 6)
- H2BC11 (H2B clustered histone 11)
- PALM3 (paralemmin 3)
- CPNE1 (copine 1)
- TXK (TXK tyrosine kinase)
- RIPK1 (receptor interacting serine/threonine kinase 1)
- YTHDF2 (YTH N6-methyladenosine RNA binding protein F2)
- GPS2 (G protein pathway suppressor 2)
- CACTIN (cactin, spliceosome C complex subunit)
- SHARPIN (SHANK associated RH domain interactor)
- NOL3 (nucleolar protein 3)
- APOA1 (apolipoprotein A1)
- CSN2 (casein beta)
- TAX1BP1 (Tax1 binding protein 1)
- SPATA2 (spermatogenesis associated 2)
- RBM47 (RNA binding motif protein 47)
- WNT5A (Wnt family member 5A)
- ACKR5 (atypical chemokine receptor 5)
- NLRC5 (NLR family CARD domain containing 5)
- IL1RN (interleukin 1 receptor antagonist)
- ZBP1 (Z-DNA binding protein 1)
- ADIPOQ (adiponectin, C1Q and collagen domain containing)
- OTOP1 (otopetrin 1)
- BIRC7 (baculoviral IAP repeat containing 7)
- MMP8 (matrix metallopeptidase 8)
- CYLD (CYLD lysine 63 deubiquitinase)
- MUL1 (mitochondrial E3 ubiquitin protein ligase 1)
- CD40 (CD40 molecule)
- TRAF2 (TNF receptor associated factor 2)
- SORL1 (sortilin related receptor 1)
- F2RL1 (F2R like trypsin receptor 1)
- NR1H4 (nuclear receptor subfamily 1 group H member 4)
- CD74 (CD74 molecule)
- CCL5 (C-C motif chemokine ligand 5)
- STING1 (stimulator of interferon response cGAMP interactor 1)
- C1QTNF4 (C1q and TNF related 4)
- PTPN2 (protein tyrosine phosphatase non-receptor type 2)
- RNF113A (ring finger protein 113A)
- PYCARD (PYD and CARD domain containing)
- CD83 (CD83 molecule)
